Organism: Mus musculus
Source: Rat Genome Database disease ontology annotations
Evidence codes: IAGP association of genotype and phenotype; ISO sequence orthology

Genes annotated directly (3):
- Crb2 (crumbs family member 2): ISO from ClinVar PMID:15851977
- Scn4a (sodium channel, voltage-gated, type IV, alpha): ISO from ClinVar PMID:10534266
- Cplane1 (ciliogenesis and planar polarity effector 1): IAGP from MouseDO; IAGP PMID:25877302; ISO from OMIM; 1 more

Disease: Joubert Syndrome 17
A Joubert syndrome characterized by episodic hyperpnea, abnormal eye movements, ataxia, and global psychomotor retardation that has material basis in compound heterozygous mutation in the C5ORF42 gene on chromosome 5p13.
Identifier: DOID:0110986
Synonyms: JBTS17
Parent terms: is a Joubert syndrome
